# Nr2f2

Organism: Mus musculus
Source: miEAA, miRTarBase mature

microRNAs (8):
mmu-miR-15a-5p mmu-miR-1952 mmu-miR-297a-5p mmu-miR-302a-3p mmu-miR-3086-3p mmu-miR-343 mmu-miR-3473c mmu-miR-698-3p
